Organism: Caenorhabditis elegans
Source: Gene Ontology annotations
Aspect: biological process
Evidence codes: IBA biological aspect of ancestor; IEA electronic annotation; ISS sequence or structural similarity

Genes annotated directly (4):
- C31H2.4 (Putative protein C31H2.4): involved in, IBA
- fah-1 (Fumarylacetoacetase): involved in, IBA; IEA
- hpd-1 (4-hydroxyphenylpyruvate dioxygenase): involved in, ISS; IBA
- tatn-1 (Tyrosine aminotransferase): involved in, IBA

GO term: L-tyrosine catabolic process
The chemical reactions and pathways resulting in the breakdown of L-tyrosine.
Identifier: GO:0006572
Synonyms: tyrosine breakdown; tyrosine catabolism; tyrosine degradation
Parent terms: is a amino acid catabolic process; is a aromatic amino acid catabolic process; is a proteinogenic amino acid catabolic process
